# Ventral posteromedial nucleus of the thalamus, parvicellular part

Organism: Mus musculus
Source: Enrichr library Allen Brain Atlas
Set type: genes expressed above or below the brain average in a brain structure
Resource: http://www.brain-map.org/

Up-regulated or higher (301):
Abhd12b Acsl3 Acvr2b Adam30 Adamts19 Adarb1 Adarb2 Adgrf1 Adgrf5 Agfg1 AIM1 Akr1e1 Amotl1 Anapc7 Ankrd34c Apbb2 Apol6 Apold1 Arhgap28 Arhgap29 Arid5a Arl3 Arsj Avpi1 B4galt5
Bach2 Bicdl1 BOD1L1 Brd1 C12ORF45 C17ORF74 C1ORF174 C2ORF88 C9ORF142 Cacna1c Cacna2d4 Cacng5 Capn10 Cbln4 Cbx4 Cbx8 Ccl25 Ccm2 Cd44 Cd69 Cdon Cemip2 Cenpk Ces5a Cfap251
Cftr Chaf1b Chd1l Clcf1 Clmn Cnksr1 Cnksr3 Col15a1 Col2a1 Coro2a Creg1 Crybb3 Cxcl5 Ddah1 Ddhd1 Ddr2 Ddx28 Cit Dio1 Dipk1c Dnaaf19 Dsg3 Dus4l Edil3 Efna4
Eml1 Entrep1 Epha1 Ero1b Etfdh Extl3 F2r Fam110b Fam20c Fastkd2 Fbxo36 Fes Fgf16 Fhdc1 Fn3k Fras1 Fryl Gabra4 Gadd45b Galk2 Gc Rgs16 Gdf11 Gdpd5 Gjc1
Gkap1 Glt1d1 Gpat2 Gpr12 Gpr153 Gpr4 Grid2ip Gss Gtf2ird1 Guca2a Hexim1 Hgd Hip1r Hmmr Hmx3 Hnf1a Hoxa2 Hrh3 Hsd17b1 Ifi35 Ift57 Il12a Il1b Il6ra Il9r
Ildr1 Iqck Irag1 Irf8 Itgb1bp1 Iyd Kat14 Kcna4 Kcnc2 Kcnj12 Kcnj2 Kdelr2 KIAA1407 Klf6 Klk10 Kremen2 Krt5 L1cam Lcn8 Lef1 LHFP Lhfpl2 Lhfpl3 Loxl3 Lrtm2
Lss Lypd6 Lypd6b Lyplal1 Mafk Marchf3 Marco Meox2 Mex3c Mgat5 Mgst3 Mif4gd Mlycd Mmp15 Mrgprd Myh13 Myo1b Nags Nhlh2 Nt5dc3 Ntng1 Nudt18 Ogg1 Opn3 Oprm1
Or14j1 Or51b6 Or8d4 Ormdl1 Osbpl3 Osbpl5 Paqr8 Pbxip1 Pdp1 Pigl Plcb4 Plekha8 Plekhg1 Pom121l2 Ppard Ppm1n Ppp2r5d Ppp3r2 Prap1 Prdx4 Prkcd Prkch Prkd1 Prr18 Prss37
Pstpip1 Ptpn3 Ptpn4 Ptpn7 Pycr2 Rab37 Rab4a Rad50 Ramp3 Rasl11a Rbms3 Recql4 Rem1 Rgs8 Rhou Riiad1 Rims2 Ripply2 Rora Rrad Rttn Samd5 Sash1 Scube2 Sdk2
Secisbp2l Selp Septin10 Sh3d19 Shd Shisa6 Shisal1 Siglecl1 Slc10a5 Slc22a16 Slc25a37 Slc28a1 Slc29a1 SLC35E2B Slc40a1 Slc6a13 Slc6a16 Slc7a6os Slitrk3 Slitrk6 Snapc5 Snx29 Socs6 Spock3 Sprr3
Spsb2 Sptlc2 Srpk3 Srxn1 St6galnac1 Styxl2 Surf6 Syt9 Sytl3 Tanc1 Tbc1d14 Tbc1d23 Tbc1d25 Tcf7l2 Tektl1 Tent5d Tfcp2l1 Tgfb1 Th Tlcd4 Tln2 Tlr9 Tmem163 Tmem41a Tnfsf18
Tnnt1 Top3a Trit1 Trpc3 Tspan14 Ttc13 Ttc19 Txnrd1 Ube2e3 Vangl1 Vav3 Vgll1 Xylt2 Ybey Ydjc Ywhaq Zdhhc11 Zdhhc22 Zfp385b Zfp423 Zfp467 Zfp579 Zfp804a ZNF585A ZNF778
Zscan5b

Down-regulated or lower (300):
Palmd, Bdkrb1, Nras, Pdzrn3, Fundc1, Mei1, Sh2d4a, Pde6a, Cip2a, Las1l, Tmem135, Slc44a5, Slc5a6, Retn, Casp8, Sptlc3, Ampd1, Vps13c, Pcdhga3, Rgs14, Tada2a, Bcl2l11, Trem1, Ppil4, Cenpn,
C1qtnf3, Lims1, Rbp1, Acp3, Psmb10, Ptger3, Padi1, Zfp691, Myo7a, Krt39, Tmem45a, Ubxn4, Trim33, Tex22, Mcoln3, Slc30a10, Slc39a12, Loxl1, Arhgap20, Oxa1l, Spef2, Tmem185b, SERHL2, Trdn, Gen1,
Insrr, Hoxd13, Ranbp6, Rapgef4, Grxcr1, Calr3, Dpt, Ndst3, Hsd3b1, Gmppb, Agfg2, Commd1, Sec14l3, Kcne2, Ecm2, Apob, Rilpl2, Sp110, Parp4, Psmd12, C1ORF115, Sdr42e1, Lep, Grk1, Cetn1,
Psmb8, G6pc2, Rps6ka2, Rps20, Bloc1s3, Ahdc1, Zfp711, Adgrf4, Tktl2, STRA13, Klhl8, Usp25, Hes2, Best2, ZNF184, Tspyl5, Ckap2l, Cbx2, Rgs1, SLC22A25, Adgra3, Aloxe3, Slc38a11, Sh2d6, Asb10,
Ube2g2, Kif9, Mrpl24, Cd36, Steap3, Cfi, Il12rb2, Sntn, Ltbp2, Cep350, Tfap2b, Or56a4, Fsip1, C8ORF59, Otop1, Cyp20a1, Tbxa2r, Srd5a2, Layn, Ube2d2a, Rag2, Ifnk, Caln1, Cdkl4, Frat2,
S100a3, Ifna4, Lrrc1, Laptm4b, Ccdc121, Cd300e, Ly6g6d, Cdh17, Islr2, Barx1, Tg, Nudt22, Foxs1, C17ORF67, Pdzk1, LOC100652824, C3, Mpp4, Mesp1, Wdhd1, Gbp6, Pdk4, Zmym1, Ctbp2, Aox1,
Hspb2, Cep192, Hsd11b2, Tmem178, Klhdc8b, Pggt1b, Elf3, Slc35a4, Prss22, TAS2R7, Slc9a9, Lgals2, H2bc7, Ebf4, Gstm4, Dpp3, C18ORF54, Btk, Ctsz, Cdh26, Qrfp, Mmp3, Dkkl1, Slc4a1, Rbm47,
Rwdd2b, Blzf1, Atp10b, Dtna, Cbln3, Panx3, Tmem219, Fasl, Popdc1, Nup37, Cwf19l1, Slc6a14, Cd3d, Gtf2a1, Taar2, Krt6b, Mboat1, Adat2, Ccn4, Odad4, Gtsf1l, Gab2, Zfand2b, CYP4A11, Bcl2l10,
Lrrk2, Abcc6, Antxr2, Prkd2, Poli, C1ORF228, Cep57l1, Acsm4, Lrrc8e, Nubpl, Gck, Ccl22, Pcdhgb7, Mtmr9, Gcsh, Rasl11b, Ascc3, Hc, Ifrd2, C19ORF40, Dcst1, Kcnmb2, Terf2ip, Lifr, Lrrc30,
Ugt1a1, C6ORF165, Nlrp3, Ccdc125, Smoc2, Sgpp1, Morc4, Med20, Cdkn2aip, C10ORF11, Elp4, Etfb, ZNF446, Baz1a, Rassf8, Tmtc1, Hao1, Aimp2, C4ORF22, Iqsec3, Xylb, Fbn1, Nagpa, Frem1, Tex101,
Higd1c, Mlx, Apoc2, C5ar1, Foxf1, Cln8, ADH1C, Pla2g4f, F9, Tbc1d8b, KIAA1522, Styk1, Large2, Cfap65, Pop7, Trim55, Rbbp8, Gpr156, Stk32a, Fabp6, Rsad2, Nid1, Gprasp3, Pip, Serpina7,
Trpc5, Zfp618, Neu2, Alox12b, Scg3, Ccna1, Rnf41, Has1, Kcnv1, Pals1, Ybx2, Stard13, Gdf9, Bzw2, Peli2, Bhmt, Nxn, Septin6, Ttll3, Fmo5, Usp51, Ano9, Phpt1, Fuz, Cox17
